Hermansky-Pudlak syndrome 5
Homo sapiens, GenCC gene-disease validity submissions

Identifier: MONDO:0013557

Genes (1):
- HPS5 (HPS5 biogenesis of lysosomal organelles complex 2 subunit 2): definitive (autosomal recessive, ClinGen) PMID:12548288 PMID:15296495; strong (autosomal recessive, Labcorp Genetics (formerly Invitae)) PMID:12548288 PMID:15296495; definitive (autosomal recessive, G2P) PMID:12548288 PMID:28296950; strong (autosomal recessive, PanelApp Australia) PMID:28296950 PMID:32725903
